hydroxymethylglutaryl-CoA reductase (NADPH) activity
Dictyostelium discoideum, Gene Ontology annotations

Catalysis of the reaction: (R)-mevalonate + CoA + 2 NADP+ = (S)-3-hydroxy-3-methylglutaryl-CoA + 2 H+ + 2 NADPH.

Identifier: GO:0004420
Parent terms: is a oxidoreductase activity, acting on the CH-OH group of donors, NAD or NADP as acceptor
Aspect: molecular function
Evidence codes: IBA biological aspect of ancestor; IEA electronic annotation

Genes annotated directly (2):
- hmgB (hmg CoA reductase B): enables, IEA; IBA
- hmgA (hmg CoA reductase A): enables, IEA; IBA
